Organism: Candida parapsilosis CDC317
Source: Gene Ontology annotations
Aspect: cellular component
Evidence codes: IEA electronic annotation

Genes annotated directly (1):
- CDC10 (septin): located in, IEA

GO term: mating projection septin ring
A septin ring, i.e. a ring-shaped structure composed of septins and septin-associated proteins, located at the neck of a shmoo (mating projection). The septin ring in the neck of a shmoo may act as a barrier to localize mating factors in the shmoo tip.
Identifier: GO:0032175
Parent terms: is a septin ring; part of mating projection
